Organism: Xenopus laevis
Source: Gene Ontology annotations
Aspect: molecular function
Evidence codes: IEA electronic annotation

Genes annotated directly (1):
- ttl.L: enables, IEA

GO term: tubulin-tyrosine ligase activity
Catalysis of the reaction: ATP + detyrosinated alpha-tubulin + L-tyrosine = alpha-tubulin + ADP + phosphate.
Identifier: GO:0004835
Synonyms: tubulinyl-tyrosine ligase activity
Parent terms: is a acid-amino acid ligase activity; is a catalytic activity, acting on a protein
